Organism: Homo sapiens
Source: Enrichr library Rummagene transcription factors
Set type: gene sets mined from supplementary tables of open-access papers
Resource: https://rummagene.com/

Genes (340):
TSHZ2, HOXC5, CASP5, LMO1, ANO1, DUSP6, KRTAP19-3, CBR3, PHLDA2, EGF, PDGFA, EPHB3, RPS28, METRN, PRR15, HHIP, DKK3, FSTL4, HOXA7, FZD8, RPL36, MZT2B, HMCN1, ETV1, APCDD1,
WDR72, PWWP3B, SCARA5, INHBB, TMEM258, HECW1, PLPPR3, SHC4, SKOR1, ANGPT2, LIPH, NKX2-5, PCDH7, FBLN7, CXCR4, IGSF10, LIPG, RPRML, SEZ6L, KCNB2, EGFLAM, CELA2B, TGFB1I1, ARPC4, SALL4,
LHPP, BSPRY, FJX1, C1QTNF2, ZNF608, SSTR1, SLC33A2, MAFF, BHLHE22, ETV4, FIBCD1, PTCHD1, QSOX1, MICB, ELFN1, FIGNL2, HPSE, PCDHAC1, RNF43, ARID5B, ADAT3, CSPG4, FBXL7, RIPPLY2, PCDH10,
ACE2, FIBIN, DEPP1, RTN4RL2, HOXA4, NOTUM, SLC13A4, NUDT8, FREM1, RGS9, OSGIN1, ADAM12, WNT1, MAL2, GNAO1, LRRC10B, RPL39, SP9, ETV5, TRANK1, INSM1, RPLP2, GOLGA7B, MAFA, FOXQ1,
HES2, SNAI2, HOXA5, PCK1, SLC34A3, RRAGD, SLC2A3, BMPER, SHISA3, SLC30A10, TRIM26, DHRS3, GBP2, CLSTN2, LMCD1, DDAH2, PTPRO, EDNRB, GBP3, ADAMTS8, PGM2L1, GCNT2, TRIM71, ZBTB42, EPHA2,
RTN4R, PGP, NKX6-2, NTNG1, NME3, PDE3A, PCDH1, KCNK13, EDN1, BMI1, DPM3, CDH23, NR1H2, PIM3, TP73, KIF26B, THBD, TXLNB, FA2H, CYP1B1, SDC4, MTLN, TNFSF9, STC1, CITED4,
PHLDA1, EGR1, MICA, SYT2, PDF, ITIH6, FAM181B, CRTAC1, HOXB2, MPDU1, SOX21, CNTFR, HCN4, COL8A1, FAT3, CCND1, TMEM132A, WNT5A, NTS, HOXB8, ITGA9, GATA6, MMP15, SLC30A2, FREM2,
HOXC6, SP6, SLC2A14, TMEM255A, DNAJC22, POMC, GPR50, CHRM3, WNT7B, NOXO1, VAT1L, COMMD3-BMI1, MDGA2, HOXA9, SHC3, ROBO2, C2CD4A, PTX3, RPS21, DLL4, TMEM132E, LYPD1, BAMBI, INAFM1, GALNT14,
CHODL, ZNF467, OSTN, NRXN2, GDF15, NWD2, KISS1R, TRPA1, CACNA1G, CLIC5, XKR5, AKR1C2, FOXC2, ADORA1, SEMA3A, HDAC9, NTN1, CORO7, PRR5L, TMEM229A, SLC16A6, CHST1, HOXB6, EDA2R, LSAMP,
WNT6, CHST8, SCN1B, AKR1C4, FZD10, AP3B2, AMPD3, RGS4, CASP4, ISM2, CNFN, THBS1, UBE2S, RPRM, INPP5D, ZNF503, GRM4, MSX2, IGFBP7, NTRK2, AKR1C3, EMC9, ALKBH7, CLMP, INA,
CAMK2N2, IDNK, NPTX2, COMMD3, GNB1L, HOXA6, HOXC12, FNDC1, DSCAML1, CEMIP2, C1QTNF1, CFAP90, SFRP5, ACP3, PLP1, KDR, TFPI2, ZDHHC12, SHISA2, IL15, COL25A1, LRRC26, TBXT, GBP1, NHLH2,
AKR1C1, CD70, NR0B1, SPRY4, DCHS1, RPS29, TBX20, SLC38A4, PTPRB, FBXL14, HBQ1, ZNF703, CDX2, TMEM59L, ROR2, NPB, GPR19, RPL38, KCTD12, CNKSR2, CCBE1, FOXA2, ALDH1A2, SLC5A12, COL15A1,
HS3ST3A1, CDKN1C, THSD4, MZT2A, CALHM5, TMEM200C, COPS9, TGFB1, TFPI, ARC, WNT3A, CELA2A, H2AJ, CBLN2, NRXN1, BHLHE41, STRA6, ESRRB, LRFN5, ENPP5, CDC42EP5, PCDH19, NKX1-2, ST8SIA2, SP5,
ACAN, PRDM8, TRIM7, RNLS, CDKN1A, PLXNA4, NMNAT2, DGKK, KCNA1, SUSD4, PGF, PAMR1, MMP2, PCDHGC4, EFNA2

Set: PMC8986528-41586 2022 4598 MOESM6 ESM.xlsx-Fig 4f-NOL9 KD Upreg AR
Study: PMC8986528
